# bone marrow disease

Organism: Xenopus tropicalis
Source: Alliance of Genome Resources disease annotations
Further genes annotated only to more specific terms: 345
Evidence codes: IEA electronic annotation

A hematopoietic system disease that is located in the bone marrow.

Associated genes (4):
- LOC101730710 (glutathione S-transferase P 1): implicated via orthology, IEA based on GSTP1 (Hsa)
- LOC100490385 (glutathione S-transferase P 1): implicated via orthology, IEA based on GSTP1 (Hsa)
- tp53 (tumor protein p53): marker via orthology, IEA based on TP53 (Hsa)
- samd9l (sterile alpha motif domain containing 9-like): implicated via orthology, IEA based on SAMD9 (Hsa)

Identifier: DOID:4961
Synonyms: bone marrow diseases; bone marrow disorder
Parent terms: is a hematopoietic system disease
Child terms with annotated genes: myelodysplastic/myeloproliferative neoplasm (19); polycythemia (52); Bone Marrow Neoplasms (261); Bone Marrow Failure Disorders (101)
